formate dehydrogenase complex
Escherichia coli K-12, Gene Ontology annotations

An enzyme complex that catalyzes the dehydrogenation of formate to produce carbon dioxide (CO2).

Identifier: GO:0009326
Parent terms: is a oxidoreductase complex
Aspect: cellular component
Evidence codes: IBA biological aspect of ancestor; IDA direct assay; IEA electronic annotation; IPI physical interaction; NAS non-traceable author statement

Genes annotated directly (21):
- fdhF (formate dehydrogenase H): part of, NAS PMID:22771922; IPI PMID:25157147
- fdnG (formate dehydrogenase N subunit alpha): part of, IDA PMID:1099093; IDA PMID:11884747; IPI PMID:11884747; IBA; 1 more
- fdnH (formate dehydrogenase N subunit beta): part of, IDA PMID:1099093; IDA PMID:11884747; IPI PMID:11884747; IBA; 1 more
- fdnI (formate dehydrogenase N subunit gamma): part of, IDA PMID:1099093; IDA PMID:11884747; IPI PMID:11884747; IEA; 1 more
- fdoG (formate dehydrogenase O subunit alpha): part of, IDA PMID:1504073; IBA; IEA
- fdoH (formate dehydrogenase O subunit beta): part of, IDA PMID:1504073; IDA PMID:8522521; IBA; IEA
- fdoI (formate dehydrogenase O subunit gamma): part of, IDA PMID:8522521; IEA; IBA
- hybA (hydrogenase 2): part of, IBA
- hycB (hydrogenase 3): part of, IPI PMID:25157147
- hycC (hydrogenase 3 membrane subunit HycC): part of, IPI PMID:25157147; IBA
- hycD (hydrogenase 3 membrane subunit HycD): part of, IPI PMID:25157147; IBA
- hycE (hydrogenase 3 large subunit): part of, IPI PMID:25157147
- hycF (hydrogenase 3): part of, IPI PMID:25157147
- hycG (hydrogenase 3): part of, IPI PMID:25157147; IBA
- hyfB (hydrogenase 4 component B): part of, NAS PMID:22771922; IBA
- hyfC (hydrogenase 4 component C): part of, NAS PMID:22771922; IBA
- hyfD (hydrogenase 4 component D): part of, NAS PMID:22771922
- hyfE (hydrogenase 4 component E): part of, NAS PMID:22771922
- hyfF (hydrogenase 4 component F): part of, NAS PMID:22771922
- hyfG (hydrogenase 4 catalytic subunit HyfG): part of, NAS PMID:22771922
- hyfI (hydrogenase 4 catalytic subunit HyfI): part of, IBA
